Gene set: Laryngeal Cleft
Species: Homo sapiens
Database: Harmonizome dataset DisGeNET Gene-Disease Associations
Description: Presence of a gap in the posterior laryngotracheal wall with a continuity between the larynx and the esopahagus. (Human Phenotype Ontology, HP_0008751)
Link: https://www.disgenet.org/browser/0/1/0/C1840311
Set type: disease
Association: gene-disease associations curated from genetic association studies
Measurement: genetic association by data aggregation from genome-wide association and other genetic association studies

Genes (68):
NGF, TLN1, MRGPRX3, SLC27A5, LPAR3, CRP, MMRN1, H3-3A, HSPG2, MUC5AC, THBS1, CXCL10, PIK3CB, LGR6, PTEN, MRGPRX4, MUC1, RGS6, ETV3, NAT2, EGFR, TRPV1, KRT19, FOXP3, EPHB2,
GRK2, NAT1, GPR151, EDN1, HIF1A, TGFB1, TLN2, TP53, INSR, GPRC6A, CXCR3, AFP, MTHFR, STK4, MTR, CYP2C19, TENM3, NRP1, IFNG, IL10, PIK3CD, PARP9, HGF, SPECC1L, BRD2,
EGF, PIK3CA, ADAM17, RASA1, MUC16, FZD4, CEL, PIK3CG, HMBS, TYMS, MRGPRX1, VEGFA, GLI3, OXER1, PDCL, SERPING1, MAPK1, GNRH1
